# transcription factor TFIIIB complex

Organism: Mus musculus
Source: Gene Ontology annotations
Aspect: cellular component
Evidence codes: IBA biological aspect of ancestor; IEA electronic annotation; ISO sequence orthology; ISS sequence or structural similarity

A transcription factor complex that is involved in regulating transcription from RNA polymerase III (Pol III) promoters. TFIIIB contains the TATA-binding protein (TBP) and two Pol III-specific proteins, B'' and BRF.

Genes annotated directly (4):
- Bdp1 (B double prime 1, subunit of RNA polymerase III transcription initiation factor IIIB): part of, IBA; IEA; ISO
- Brf1 (BRF1, RNA polymerase III transcription initiation factor 90 kDa subunit): part of, IBA
- Brf2 (BRF2, RNA polymerase III transcription initiation factor 50kDa subunit): part of, ISS; ISO
- Tbp (TATA box binding protein): part of, IEA; ISO

Identifier: GO:0000126
Parent terms: is a RNA polymerase III transcription regulator complex
